Organism: Drosophila melanogaster
Source: Alliance of Genome Resources curated wild-type expression

Genes expressed here (3):
- Ugt317A1 (UDP-glycosyltransferase family 317 member A1): (embryonic stage 12, RNA in situ); (embryonic stage 11, RNA in situ)
- tko (technical knockout): (embryonic stage 12, RNA in situ); (embryonic stage 11, RNA in situ)
- bap (bagpipe): (embryonic stage 11, RNA in situ); (embryonic stage 12, RNA in situ)

Structure: cephalic vascular primordium
Primordium that is the precursor to the cephalic vascular rudiment. It is a group of cells that arises from the anterior part of the late secondary head mesoderm and can be distinguished by expression of tinman (De Velasco et al., 2004; de Velasco et al., 2006). These cells migrate backward to end up behind the brain and attach to the aorta to form the cephalic vascular rudiment (De Velasco et al., 2004).
Identifier: FBbt:10005342
Synonyms: head vascular rudiment primordium
Parent terms: is a developing embryonic structure; is a primordium; is a head mesoderm derivative; part of late extended germ band embryo; part of dorsal closure embryo
